Set: skin diseases
Species: Homo sapiens
Database: Harmonizome dataset GAD Gene-Disease Associations
Set type: disease
Association: gene-disease associations curated from genetic association studies
Measurement: genetic association by data aggregation from genome-wide association and other genetic association studies

Genes (9):
AS3MT, CYP1A1, GSTM1, GSTO1, GSTO2, GSTP1, GSTT1, PNPLA1, TPMT
